# PMC3176306__F1

Organism: Homo sapiens
Source: Harmonizome dataset PFOCR Pathway Figure Associations 2024
Set type: pathway
Association: protein-pathway associations extracted from figures in published literature
Measurement: association by literature curation

New strategies in Prostate Cancer: targeting lipogenic pathways and the energy sensor AMPK (Pathway Figure Optical Character Recognition, )

Genes (8):
ACLY, ACY1, EIF4E, FASN, MTOR, RHEB, TSC1, TSC2

Study: PMC3176306
Link: https://pfocr.wikipathways.org/figures/PMC3176306__F1.html
